Transcription factor: GATA3 (GATA binding protein 3) (part 2 of 5)
Species: Homo sapiens
Database: TFLink, small- and large-scale evidence

Targets, continued:
CTTNBP2, CTTNBP2NL, CTU1, CTU2, CTXN2, CUEDC1, CUEDC2, CUL1, CUL2, CUL3, CUL4A, CUL4B, CUL5, CUL7, CUL9, CUTA, CUTC, CUX1, CUX2, CUZD1, CWC15, CWC22, CWC25, CWC27, CWF19L1,
CWF19L2, CWH43, CX3CR1, CXADR, CXCL1, CXCL11, CXCL12, CXCL13, CXCL16, CXCL2, CXCL5, CXCL8, CXCL9, CXCR1, CXCR3, CXCR4, CXCR6, CXorf38, CXorf58, CXorf65, CXXC1, CXXC4, CXXC5, CYB561, CYB561A3,
CYB561D1, CYB561D2, CYB5A, CYB5B, CYB5D1, CYB5D2, CYB5R1, CYB5R2, CYB5R3, CYB5R4, CYB5R5, CYBA, CYBC1, CYBRD1, CYC1, CYCS, CYFIP1, CYFIP2, CYGB, CYLD, CYP11A1, CYP19A1, CYP1A1, CYP1A2, CYP1B1,
CYP20A1, CYP24A1, CYP26A1, CYP27A1, CYP27B1, CYP2B6, CYP2C18, CYP2E1, CYP2R1, CYP2S1, CYP2U1, CYP2W1, CYP39A1, CYP3A43, CYP3A5, CYP46A1, CYP4B1, CYP4F11, CYP4F12, CYP4F2, CYP4F22, CYP4F3, CYP4F8, CYP4V2, CYP4Z1,
CYP51A1, CYREN, CYRIB, CYSLTR2, CYSRT1, CYSTM1, CYTH1, CYTH2, CYTH3, CYTH4, CYTIP, CZIB, D2HGDH, DAAM1, DAB1, DAB2, DAB2IP, DACH1, DACT1, DACT2, DACT3, DAD1, DAG1, DAGLA, DAGLB,
DALRD3, DAND5, DAO, DAP, DAP3, DAPK1, DAPK2, DAPK3, DAPP1, DARS1, DARS2, DAW1, DAXX, DAZAP1, DAZAP2, DBF4, DBF4B, DBH, DBI, DBNDD1, DBNDD2, DBNL, DBP, DBR1, DBT,
DCAF1, DCAF10, DCAF11, DCAF12, DCAF13, DCAF15, DCAF16, DCAF17, DCAF4, DCAF5, DCAF6, DCAF7, DCAF8, DCAKD, DCANP1, DCBLD1, DCBLD2, DCDC2, DCDC2B, DCHS1, DCK, DCLK1, DCLK2, DCLK3, DCLRE1A,
DCLRE1B, DCLRE1C, DCN, DCP1A, DCP1B, DCP2, DCPH1, DCPS, DCST2, DCSTAMP, DCT, DCTD, DCTN1, DCTN2, DCTN3, DCTN4, DCTN5, DCTN6, DCTPP1, DCUN1D2, DCUN1D3, DCUN1D4, DCUN1D5, DCX, DCXR,
DDA1, DDAH1, DDAH2, DDB1, DDB2, DDC, DDHD1, DDHD2, DDI2, DDIAS, DDIT3, DDIT4, DDN, DDOST, DDR1, DDR2, DDRGK1, DDX1, DDX10, DDX11, DDX17, DDX18, DDX19A, DDX19B, DDX20,
DDX21, DDX23, DDX24, DDX27, DDX31, DDX39A, DDX39B, DDX3X, DDX4, DDX41, DDX42, DDX43, DDX46, DDX47, DDX49, DDX5, DDX50, DDX51, DDX52, DDX54, DDX55, DDX56, DDX59, DDX6, DDX60,
DDX60L, DEAF1, DECR1, DECR2, DEDD, DEDD2, DEF6, DEF8, DEFB124, DEFB126, DEFB132, DEGS1, DEGS2, DEK, DELE1, DELEC1, DEMA1, DENND10, DENND11, DENND1A, DENND1B, DENND1C, DENND2B, DENND2C, DENND2D,
DENND3, DENND4A, DENND4B, DENND4C, DENND5A, DENND5B, DENND6A, DENND6B, DENR, DEPDC1, DEPDC1B, DEPDC4, DEPDC5, DEPP1, DEPTOR, DERA, DERL1, DERL2, DERPC, DESI1, DESI2, DET1, DEUP1, DEXI, DFFA,
DFFB, DGAT1, DGAT2, DGCR2, DGCR6L, DGCR8, DGKA, DGKB, DGKD, DGKE, DGKG, DGKH, DGKI, DGKQ, DGKZ, DGLUCY, DGUOK, DHCR24, DHCR7, DHDDS, DHFR, DHFR2, DHODH, DHPS, DHRS1,
DHRS11, DHRS12, DHRS13, DHRS2, DHRS3, DHRS4, DHRS4L2, DHRS7, DHRS7B, DHRSX, DHTKD1, DHX15, DHX16, DHX29, DHX30, DHX32, DHX33, DHX34, DHX35, DHX36, DHX37, DHX38, DHX40, DHX57, DHX58,
DHX8, DHX9, DIABLO, DIAPH1, DIAPH2, DIAPH3, DICER1, DIDO1, DIMT1, DIO1, DIO2, DIP2A, DIP2B, DIP2C, DIP2C-AS1, DIPK1A, DIPK1B, DIPK2A, DIRAS2, DIS3, DIS3L, DIS3L2, DISC1, DISP2, DISP3,
DIXDC1, DKC1, DKFZp434P228, DKK1, DKK2, DKK3, DKK4, DKKL1, DLAT, DLC1, DLD, DLEC1, DLEU1, DLG1, DLG2, DLG3, DLG4, DLG5, DLGAP1, DLGAP2, DLGAP3, DLGAP4, DLGAP5, DLK1, DLK2,
DLL1, DLL3, DLST, DLX1, DLX2, DLX3, DLX4, DLX5, DLX6, DMAC2, DMAC2L, DMAP1, DMBT1, DMC1, DMD, DMGDH, DMKN, DMPK, DMRT2, DMRTA2, DMRTC2, DMTF1, DMTN, DMWD, DMXL1,
DMXL2, DNA2, DNAAF1, DNAAF10, DNAAF11, DNAAF19, DNAAF3, DNAAF5, DNAAF6, DNAAF8, DNAAF9, DNAH1, DNAH10, DNAH11, DNAH12, DNAH14, DNAH17, DNAH2, DNAH3, DNAH5, DNAH6, DNAH7, DNAH8, DNAI1, DNAI3,
DNAI4, DNAI7, DNAJA1, DNAJA2, DNAJA3, DNAJA4, DNAJB1, DNAJB11, DNAJB12, DNAJB13, DNAJB14, DNAJB2, DNAJB4, DNAJB5, DNAJB6, DNAJB8, DNAJB9, DNAJC1, DNAJC10, DNAJC11, DNAJC12, DNAJC13, DNAJC14, DNAJC15, DNAJC16,
DNAJC17, DNAJC18, DNAJC19, DNAJC2, DNAJC21, DNAJC22, DNAJC24, DNAJC25, DNAJC25-GNG10, DNAJC27, DNAJC28, DNAJC3, DNAJC30, DNAJC4, DNAJC5, DNAJC5B, DNAJC6, DNAJC7, DNAJC8, DNAJC9, DNAL1, DNASE1, DNASE1L2, DNASE1L3, DNASE2,
DNASE2B, DNER, DNHD1, DNLZ, DNM1, DNM1L, DNM2, DNM3, DNMBP, DNMT1, DNMT3A, DNMT3B, DNPEP, DNPH1, DNTTIP1, DNTTIP2, DOC2A, DOCK10, DOCK11, DOCK2, DOCK4, DOCK5, DOCK6, DOCK7, DOCK8,
DOCK9, DOHH, DOK1, DOK2, DOK3, DOK4, DOK5, DOK6, DOK7, DOLK, DOLPP1, DONSON, DOP1A, DOP1B, DORIP1, DOT1L, DPAGT1, DPCD, DPEP1, DPEP2, DPEP2NB, DPF1, DPF2, DPF3, DPH1,
DPH3, DPH5, DPH6, DPH7, DPM1, DPM2, DPM3, DPP10, DPP3, DPP4, DPP6, DPP7, DPP8, DPP9, DPPA2, DPT, DPY19L1, DPY19L2, DPY19L3, DPY19L4, DPY30, DPYD, DPYSL2, DPYSL3, DPYSL4,
DPYSL5, DR1, DRAM1, DRAM2, DRAP1, DRC10, DRC11L, DRC12, DRC2, DRC3, DRC4, DRC8, DRC9, DRD1, DRD2, DRG1, DRG2, DRGX, DROSHA, DRP2, DSC1, DSCAML1, DSCC1, DSCR4, DSE,
DSEL, DSG2, DSN1, DSP, DST, DSTN, DSTYK, DTD1, DTD2, DTHD1, DTL, DTNA, DTNB, DTNBP1, DTWD1, DTWD2, DTX1, DTX3, DTX3L, DTYMK, DUOX1, DUOXA1, DUS1L, DUS2, DUS3L,
DUS4L, DUSP1, DUSP10, DUSP11, DUSP12, DUSP13B, DUSP14, DUSP16, DUSP18, DUSP2, DUSP22, DUSP23, DUSP28, DUSP3, DUSP4, DUSP5, DUSP6, DUSP7, DUSP8, DUT, DUX4, DVL1, DVL2, DVL3, DXO,
DYM, DYNC1I1, DYNC1I2, DYNC1LI1, DYNC1LI2, DYNC2H1, DYNC2I1, DYNC2I2, DYNC2LI1, DYNLL1, DYNLL2, DYNLRB2, DYNLT1, DYNLT2, DYNLT2B, DYNLT3, DYNLT4, DYNLT5, DYRK1A, DYRK1B, DYRK2, DYRK3, DYRK4, DYSF, DZANK1,
DZIP1L, DZIP3, E2F1, E2F2, E2F3, E2F4, E2F5, E2F6, E2F7, E2F8, E4F1, EAF1, EAF2, EAPP, EARS2, EBAG9, EBF1, EBF2, EBF3, EBF4, EBLN2, EBNA1BP2, EBP, EBPL, ECD,
ECE1, ECE2, ECH1, ECHDC1, ECHDC2, ECI1, ECI2, ECM1, ECM2, ECPAS, ECRG4, ECSIT, ECT2, ECT2L, EDARADD, EDC3, EDC4, EDDM13, EDDM3B, EDEM1, EDEM2, EDEM3, EDF1, EDN1, EDN2,
EDN3, EDNRB, EDRF1, EEA1, EED, EEF1A1, EEF1A2, EEF1AKMT1, EEF1AKMT2, EEF1AKMT3, EEF1AKMT4, EEF1AKMT4-ECE2, EEF1B2, EEF1D, EEF1E1, EEF1E1-BLOC1S5, EEF1G, EEF2, EEF2K, EEF2KMT, EEFSEC, EEIG1, EEIG2, EEPD1, EFCAB10,
EFCAB11, EFCAB12, EFCAB13, EFCAB14, EFCAB5, EFCAB6, EFCAB7, EFCAB8, EFEMP1, EFEMP2, EFHB, EFHC1, EFHC2, EFHD1, EFHD2, EFL1, EFNA1, EFNA3, EFNA4, EFNA5, EFNB1, EFNB2, EFNB3, EFR3A, EFR3B,
EFTUD2, EGF, EGFL8, EGFR, EGLN1, EGLN2, EGLN3, EGR1, EGR2, EGR3, EGR4, EHBP1, EHBP1L1, EHD1, EHD2, EHD3, EHD4, EHF, EHHADH, EHMT1, EHMT2, EI24, EID1, EID2, EID2B,
EID3, EIF1, EIF1AD, EIF1AX, EIF1AY, EIF1B, EIF2A, EIF2AK1, EIF2AK2, EIF2AK3, EIF2AK4, EIF2B1, EIF2B2, EIF2B3, EIF2B4, EIF2B5, EIF2D, EIF2S1, EIF2S2, EIF2S3, EIF3A, EIF3B, EIF3D, EIF3E, EIF3F,
EIF3G, EIF3H, EIF3J, EIF3K, EIF3L, EIF3M, EIF4A1, EIF4A2, EIF4A3, EIF4B, EIF4E, EIF4E2, EIF4E3, EIF4EBP1, EIF4EBP2, EIF4EBP3, EIF4ENIF1, EIF4G1, EIF4G2, EIF4G3, EIF4H, EIF5, EIF5A, EIF5A2, EIF5B,
EIF6, EIPR1, ELAC1, ELAC2, ELANE, ELAPOR1, ELAPOR2, ELAVL1, ELAVL3, ELAVL4, ELF1, ELF2, ELF3, ELF4, ELF5, ELK1, ELK3, ELK4, ELL, ELL2, ELL3, ELMO1, ELMO3, ELMOD2, ELMOD3,
ELN, ELOA, ELOA3DP, ELOB, ELOC, ELOF1, ELOVL1, ELOVL2, ELOVL3, ELOVL4, ELOVL5, ELOVL6, ELOVL7, ELP1, ELP2, ELP3, ELP4, ELP5, ELP6, EMB, EMC1, EMC10, EMC2, EMC3, EMC4,
EMC6, EMC7, EMC8, EMC9, EMCN, EMD, EME1, EME2, EMG1, EMILIN1, EMILIN2, EMILIN3, EML1, EML2, EML3, EML4, EML5, EML6, EMP1, EMP2, EMP3, EMSY, EMX1, EN1, EN2,
ENAH, ENAM, ENC1, ENDOD1, ENDOG, ENDOU, ENDOV, ENGASE, ENKD1, ENKUR, ENO1, ENO3, ENO4, ENOPH1, ENOSF1, ENOX2, ENPEP, ENPP1, ENPP2, ENPP3, ENPP4, ENPP5, ENSA, ENTPD1, ENTPD4,
ENTPD5, ENTPD6, ENTPD7, ENTPD8, ENTR1, ENTREP1, ENTREP2, ENY2, EOGT, EOLA1, EOLA2, EOMES, EP300, EP400, EP400P1, EPAS1, EPB41, EPB41L1, EPB41L2, EPB41L3, EPB41L4A, EPB41L4B, EPB41L5, EPB42, EPC1,
EPC2, EPCAM, EPDR1, EPG5, EPGN, EPHA1, EPHA2, EPHA3, EPHA4, EPHA5, EPHA6, EPHA7, EPHB1, EPHB2, EPHB3, EPHB4, EPHB6, EPHX1, EPHX2, EPHX4, EPM2A, EPM2AIP1, EPN1, EPN2, EPN3,
EPO, EPOR, EPPK1, EPRS1, EPS15, EPS15L1, EPS8, EPS8L1, EPS8L2, EPSTI1, EPX, EQTN, ERAL1, ERAP1, ERAP2, ERBB2, ERBB3, ERBB4, ERBIN, ERC1, ERCC1, ERCC2, ERCC3, ERCC4, ERCC5,
ERCC6, ERCC6L, ERCC6L2, EREG, ERF, ERFL, ERG, ERG28, ERGIC1, ERGIC2, ERGIC3, ERH, ERI1, ERI2, ERI3, ERICH1, ERICH6, ERLEC1, ERLIN1, ERLIN2, ERLN, ERMAP, ERMARD, ERMN, ERMP1,
ERN1, ERO1A, ERO1B, ERP27, ERP29, ERP44, ERRFI1, ERV3-1, ERVFRD-1, ERVK3-1, ERVW-1, ESAM, ESCO1, ESCO2, ESD, ESF1, ESM1, ESPL1, ESPN, ESR1, ESR2, ESRP1, ESRP2, ESRRA, ESRRB,
ESRRG, ESS2, ESYT1, ESYT2, ESYT3, ETAA1, ETF1, ETFA, ETFBKMT, ETFDH, ETFRF1, ETHE1, ETNK1, ETNK2, ETS1, ETS2, ETV1, ETV2, ETV3, ETV4, ETV5, ETV6, ETV7, EVA1A, EVA1C,
EVI2A, EVI2B, EVI5, EVI5L, EVL, EVPL, EVPLL, EWSR1, EXD1, EXD2, EXD3, EXO1, EXO5, EXOC1, EXOC2, EXOC3, EXOC3L1, EXOC3L4, EXOC4, EXOC5, EXOC6, EXOC6B, EXOC7, EXOC8, EXOG,
EXOSC1, EXOSC10, EXOSC2, EXOSC3, EXOSC4, EXOSC5, EXOSC6, EXOSC7, EXOSC8, EXOSC9, EXPH5, EXT1, EXT2, EXTL1, EXTL2, EXTL3, EYA1, EYA2, EYA3, EYA4, EYS, EZH1, EZH2, EZR, F11R,
F12, F13A1, F2, F2R, F2RL1, F2RL2, F2RL3, F3, F7, F8, FA2H, FAABTP, FAAH, FAAH2, FAAP100, FAAP20, FAAP24, FABP3, FABP5, FABP6, FADD, FADS1, FADS2, FADS3, FAF1,
FAF2, FAH, FAHD1, FAHD2A, FAIM, FAIM2, FAM107A, FAM107B, FAM110A, FAM110B, FAM110C, FAM111A, FAM111B, FAM114A1, FAM114A2, FAM117A, FAM117B, FAM120A, FAM120AOS, FAM120B, FAM120C, FAM124A, FAM124B, FAM131A, FAM131B,
FAM131C, FAM133A, FAM133B, FAM135A, FAM13A, FAM13C, FAM149A, FAM149B1, FAM151A, FAM151B, FAM156A, FAM161A, FAM161B, FAM162A, FAM163B, FAM167A, FAM168A, FAM168B, FAM169A, FAM169BP, FAM171A1, FAM171A2, FAM171B, FAM174A, FAM174B,
FAM174C, FAM177A1, FAM177B, FAM178B, FAM181A, FAM182B, FAM184A, FAM185A, FAM186A, FAM187A, FAM193A, FAM193B, FAM194C, FAM199X, FAM204A, FAM20A, FAM20B, FAM20C, FAM216A, FAM216B, FAM217B, FAM218A, FAM219A, FAM219B, FAM220A,
FAM221A, FAM221B, FAM222A, FAM222B, FAM227A, FAM227B, FAM228B, FAM229B, FAM234A, FAM234B, FAM240A, FAM240B, FAM241A, FAM241B, FAM24B, FAM32A, FAM3B, FAM3C, FAM3D, FAM43A, FAM47E, FAM50A, FAM50B, FAM53B, FAM53C,
FAM76A, FAM76B, FAM78A, FAM78B, FAM81A, FAM81B, FAM86C1P, FAM89A, FAM89B, FAM8A1, FAM91A1, FAM9B, FAM9C, FAN1, FANCA, FANCB, FANCC, FANCD2, FANCD2OS, FANCE, FANCG, FANCI, FANCL, FANCM, FANK1,
FAP, FAR1, FAR2, FARP1, FARP2, FARS2, FARSA, FARSB, FAS, FASLG, FASN, FASTK, FASTKD1, FASTKD2, FASTKD4, FASTKD5, FAT1, FAT2, FAT3, FAT4, FATE1, FAU, FAXC, FAXDC2, FBF1,
FBH1, FBL, FBLIM1, FBLL1, FBLN1, FBLN2, FBLN5, FBLN7, FBN1, FBN2, FBP1, FBRS, FBRSL1, FBXL12, FBXL13, FBXL14, FBXL15, FBXL16, FBXL17, FBXL18, FBXL19, FBXL2, FBXL20, FBXL3, FBXL4,
FBXL5, FBXL6, FBXL9P, FBXO10, FBXO11, FBXO15, FBXO21, FBXO22, FBXO24, FBXO25, FBXO27, FBXO28, FBXO3, FBXO30, FBXO31, FBXO32, FBXO33, FBXO34, FBXO36, FBXO38, FBXO39, FBXO4, FBXO41, FBXO42, FBXO43,
FBXO45, FBXO46, FBXO47, FBXO48, FBXO5, FBXO6, FBXO7, FBXO8, FBXO9, FBXW11, FBXW2, FBXW5, FBXW7, FBXW8, FBXW9, FCAMR, FCAR, FCER1A, FCF1, FCHO1, FCHO2, FCHSD2, FCMR, FCRL1, FCRL4,
FCRL5, FCRL6, FCRLA, FCRLB, FCSK, FDFT1, FDPS, FDX1, FDX2, FDXACB1, FDXR, FECH, FEM1A, FEM1B, FEM1C, FEN1, FER, FERD3L, FERMT1, FERMT2, FERMT3, FERRY3, FES, FEV, FEZ1,
FEZ2, FEZF1, FFAR2, FFAR3, FFAR4, FGA, FGB, FGD2, FGD3, FGD4, FGD5, FGD6, FGF1, FGF11, FGF12, FGF13, FGF14, FGF18, FGF19, FGF20, FGF21, FGF3, FGF5, FGF7, FGF8,
FGF9, FGFBP2, FGFR1, FGFR1OP2, FGFR2, FGFR3, FGFR4, FGFRL1, FGG, FGGY, FGL1, FGL2, FGR, FH, FHAD1, FHDC1, FHIP1A, FHIP1B, FHIP2A, FHIT, FHL1, FHL2, FHL3, FHL5, FHOD1,
FHOD3, FIBCD1, FIBIN, FIBP, FICD, FIGN, FIGNL1, FILIP1L, FIMP1, FIP1L1, FIRRM, FIS1, FITM1, FITM2, FIZ1, FJX1, FKBP10, FKBP11, FKBP14, FKBP15, FKBP1A, FKBP1B, FKBP2, FKBP3, FKBP4,
FKBP5, FKBP7, FKBP8, FKBP9, FKBPL, FKRP, FKSG49, FKSG59, FKTN, FLACC1, FLAD1, FLCN, FLI1, FLII, FLNA, FLNB, FLNC, FLOT1, FLOT2, FLRT1, FLRT2, FLRT3, FLT1, FLT3, FLT3LG,
FLT4, FLVCR1, FLVCR2, FLYWCH1, FLYWCH2, FMC1, FMN1, FMN2, FMNL1, FMNL2, FMNL3, FMO1, FMO4, FMO5, FMR1, FN1, FN3K, FN3KRP, FNBP1, FNBP1L, FNBP4, FNDC11, FNDC3A, FNDC3B, FNDC5,
FNDC8, FNIP1, FNIP2, FNTA, FNTB, FOCAD, FOLR2, FOLR3, FOS, FOSB, FOSL1, FOSL2, FOXA1, FOXA2, FOXA3, FOXC1, FOXC2, FOXD1, FOXD3, FOXH1, FOXJ1, FOXJ2, FOXJ3, FOXK1, FOXK2,
FOXL3, FOXM1, FOXN2, FOXN3, FOXN4, FOXO1, FOXO3, FOXO4, FOXO6, FOXP1, FOXP2, FOXP4, FOXQ1, FOXR1, FOXRED1, FOXRED2, FPGS, FPGT, FPR1, FPR3, FRA10AC1, FRAS1, FRAT1, FRAT2, FREM1,
FREM2, FREM3, FREY1, FRG1, FRMD1, FRMD3, FRMD4A, FRMD4B, FRMD5, FRMD6, FRMD8, FRMPD1, FRMPD2, FRRS1, FRRS1L, FRS2, FRS3, FRY, FRYL, FRZB, FSAF1, FSBP, FSCB, FSCN1, FSD1,
FSD1L, FSHB, FSIP1, FSIP2, FST, FSTL3, FSTL4, FSTL5, FTCD, FTCDNL1, FTH1, FTL, FTO, FTSJ1, FTSJ3, FUBP1, FUBP3, FUCA1, FUCA2, FUNDC1, FUNDC2, FUOM, FURIN, FUS, FUT1,
FUT4, FUT5, FUT7, FUT8, FUZ, FXN, FXR1, FXR2, FXYD2, FXYD3, FXYD5, FXYD6, FYB1, FYB2, FYCO1, FYN, FYRD1, FYTTD1, FZD1, FZD2, FZD3, FZD4, FZD5, FZD6, FZD7,
FZD8, FZR1, G0S2, G2E3, G3BP1, G3BP2, G6PC3, G6PD, GAA, GAB1, GAB2, GAB3, GABARAP, GABARAPL1, GABARAPL2, GABBR1, GABBR2, GABPA, GABPB1, GABPB2, GABRA1, GABRA2, GABRA3, GABRA5, GABRB3,
GABRE, GABRG2, GABRG3, GABRP, GABRR2, GAD1, GAD2, GADD45A, GADD45B, GADD45G, GADD45GIP1, GADL1, GAK, GAL3ST1, GAL3ST4, GALC, GALE, GALK1, GALK2, GALM, GALNS, GALNT1, GALNT10, GALNT11, GALNT12,
GALNT13, GALNT14, GALNT15, GALNT16, GALNT18, GALNT2, GALNT3, GALNT4, GALNT5, GALNT6, GALNT7, GALNTL5, GALNTL6, GALR2, GALT, GAMT, GAN, GANAB, GANC, GAPDH, GAPDHS, GAPT, GAPVD1, GAR1, GAREM1,
GAREM2, GARIN2, GARIN3, GARIN5A, GARIN5B, GARIN6, GARNL3, GARRE1, GARS1, GART, GAS1, GAS2, GAS2L1, GAS2L3, GAS6, GAS7, GASK1A, GASK1B, GAST, GATA3, GATA6, GATAD1, GATAD2A, GATAD2B, GATB,
GATC, GATD1, GATM, GBA1, GBA2, GBE1, GBF1, GBP1, GBP2, GBP3, GBP4, GCA, GCAT, GCC2, GCDH, GCFC2, GCG, GCH1, GCHFR, GCKR, GCLC, GCLM, GCN1, GCNT1, GCNT2,
GCNT3, GCNT4, GCNT7, GCSAM, GCSAML, GCSH, GDA, GDAP1, GDAP1L1, GDAP2, GDE1, GDF1, GDF11, GDF15, GDF5, GDF9, GDI1, GDI2, GDPD1, GDPD3, GDPD4, GDPD5, GDPGP1, GEM, GEMIN2,
GEMIN4, GEMIN5, GEMIN6, GEMIN7, GEMIN8, GEN1, GET1, GET3, GET4, GFAP, GFER, GFI1, GFI1B, GFM1, GFM2, GFOD1, GFOD2, GFPT1, GFPT2, GFRA1, GFRA2, GFRA3, GFRAL, GFUS, GGA1,
GGA2, GGA3, GGACT, GGCT, GGCX, GGH, GGN, GGNBP2, GGPS1, GGT1, GGT7, GH1, GHDC, GHITM, GHR, GHRH, GHRHR, GID4, GID8, GIGYF1, GIGYF2, GIMAP1, GIMAP1-GIMAP5, GIMAP2, GIMAP4,
GIMAP6, GIMAP7, GIMAP8, GIMD1, GIN1, GINM1, GINS1, GINS2, GINS3, GINS4, GIP, GIPC1, GIPC2, GIPR, GIT1, GIT2, GJA1, GJA3, GJB6, GJC1, GJC3, GJD4, GK5, GKAP1, GLA,
GLB1, GLB1L, GLB1L2, GLB1L3, GLCCI1, GLCE, GLDC, GLDN, GLE1, GLG1, GLI1, GLI2, GLI3, GLI4, GLIPR1, GLIPR1L1, GLIPR1L2, GLIPR2, GLIS2, GLIS3, GLMN, GLO1, GLOD4, GLOD5, GLP2R,
GLRA1, GLRA2, GLRA3, GLRB, GLRX, GLRX2, GLRX3, GLRX5, GLS, GLS2, GLT8D1, GLT8D2, GLTP, GLUD1, GLUL, GLYATL1, GLYATL2, GLYATL3, GLYCTK, GLYR1, GM2A, GMCL1, GMDS, GMEB1, GMEB2,
GMFB, GMFG, GMIP, GMNC, GMNN, GMPPA, GMPPB, GMPR, GMPR2, GMPS, GNA11, GNA12, GNA13, GNA14, GNA15, GNAI1, GNAI2, GNAI3, GNAL, GNAO1, GNAQ, GNAS, GNAT2, GNAZ, GNB1,
GNB1L, GNB2, GNB4, GNB5, GNE, GNG10, GNG11, GNG12, GNG13, GNG2, GNG3, GNG5, GNG7, GNGT1, GNGT2, GNL1, GNL2, GNL3, GNL3L, GNLY, GNPAT, GNPDA1, GNPDA2, GNPNAT1, GNPTAB,
GNPTG, GNRH1, GNS, GOLGA1, GOLGA2, GOLGA3, GOLGA4, GOLGA5, GOLGA7, GOLGA7B, GOLGA8B, GOLGB1, GOLIM4, GOLM1, GOLM2, GOLPH3, GOLPH3L, GOLT1A, GOLT1B, GON4L, GON7, GOPC, GORAB, GORASP1, GORASP2,
GOSR1, GOSR2, GOT1, GOT2, GPA33, GPAA1, GPALPP1, GPAM, GPANK1, GPAT3, GPAT4, GPATCH11, GPATCH2, GPATCH2L, GPATCH3, GPATCH4, GPATCH8, GPBAR1, GPBP1, GPBP1L1, GPC1, GPC2, GPC4, GPC5, GPC6,
GPCPD1, GPD1L, GPD2, GPER1, GPHN, GPHRA, GPHRB, GPI, GPKOW, GPM6A, GPM6B, GPN1, GPN2, GPN3, GPNMB, GPR107, GPR108, GPR132, GPR137, GPR137B, GPR137C, GPR141, GPR143, GPR146, GPR148,
GPR149, GPR155, GPR156, GPR158, GPR160, GPR162, GPR17, GPR171, GPR173, GPR176, GPR18, GPR180, GPR183, GPR19, GPR21, GPR27, GPR34, GPR37, GPR37L1, GPR39, GPR4, GPR45, GPR62, GPR63, GPR68,
GPR83, GPR84, GPR85, GPR87, GPR88, GPRASP1, GPRASP2, GPRC5A, GPRC5B, GPRC5C, GPRC5D, GPRIN1, GPRIN2, GPRIN3, GPS1, GPS2, GPSM1, GPSM2, GPSM3, GPT2, GPX1, GPX3, GPX4, GPX5, GPX8,
GRAMD1A, GRAMD1B, GRAMD1C, GRAMD2A, GRAMD2B, GRAMD4, GRAP2, GRB10, GRB14, GRB2, GRB7, GREB1, GREB1L, GREM2, GRHL1, GRHL2, GRHL3, GRIA1, GRIA2, GRIA3, GRIA4, GRID2, GRID2IP, GRIK1, GRIK2,
GRIK3, GRIK4, GRIN2B, GRINA, GRIP1, GRIP2, GRIPAP1, GRK1, GRK2, GRK3, GRK4, GRK5, GRK6, GRM2, GRM3, GRM4, GRM5, GRM7, GRM8, GRN, GRPEL1, GRPEL2, GRPR, GRSF1, GRTP1,
GRWD1, GRXCR2, GSAP, GSC, GSDMA, GSDMC, GSDMD, GSDME, GSE1, GSG1L, GSK3A, GSK3B, GSKIP, GSN, GSPT1, GSPT2, GSR, GSS, GSTA4, GSTCD, GSTK1, GSTM1, GSTM2, GSTM3, GSTM4,
GSTM5, GSTO1, GSTO2, GSTP1, GSTZ1, GSX1, GTF2A1, GTF2A2, GTF2B, GTF2E1, GTF2E2, GTF2F2, GTF2H1, GTF2H2C, GTF2H3, GTF2H4, GTF2H5, GTF2I, GTF2IRD1, GTF2IRD2B, GTF3A, GTF3C1, GTF3C2, GTF3C3, GTF3C4,
GTF3C5, GTF3C6, GTPBP1, GTPBP10, GTPBP2, GTPBP3, GTPBP4, GTPBP6, GTPBP8, GTSE1, GTSF1L, GUCA1A, GUCA2A, GUCA2B, GUCD1, GUCY1A2, GUCY1B1, GUF1, GUK1, GULP1, GUSB, GVQW3, GXYLT1, GXYLT2, GYG1,
GYPA, GYPC, GYPE, GYS1, GYS2, GZF1, GZMA, GZMB, GZMH, GZMK, GZMM, H1-0, H1-10, H1-2, H1-3, H1-4, H1-5, H2AC11, H2AC12, H2AC14, H2AC18, H2AC20, H2AC21, H2AC25, H2AC4,
H2AC6, H2AC7, H2AJ, H2AX, H2AZ1, H2AZ2, H2BC11, H2BC12, H2BC13, H2BC14, H2BC15, H2BC17, H2BC18, H2BC21, H2BC26, H2BC3, H2BC4, H2BC5, H2BC9, H3-3A, H3C1, H3C15, H4C1, H6PD, HABP2,
HACD1, HACD2, HACD3, HACE1, HACL1, HACL2, HADH, HADHA, HADHB, HAGH, HAGHL, HAL, HAND1, HAND2, HAO2, HAP1, HAPLN1, HAPLN3, HAPSTR1, HARBI1, HARS1, HARS2, HAS2, HAS3, HASPIN,
HAT1, HAUS1, HAUS2, HAUS4, HAUS5, HAUS6, HAUS8, HAVCR1, HAVCR2, HAX1, HBA1, HBD, HBEGF, HBG2, HBP1, HBQ1, HBS1L, HCAR1, HCFC1, HCFC1R1, HCFC2, HCK, HCLS1, HCN2, HCN3,
HCN4, HCST, HDAC1, HDAC10, HDAC11, HDAC2, HDAC3, HDAC4, HDAC5, HDAC6, HDAC7, HDAC8, HDAC9, HDDC2, HDDC3, HDGF, HDGFL1, HDGFL2, HDGFL3, HDHD2, HDHD3, HDHD5, HDIP1, HDLBP, HDX,
HEATR1, HEATR3, HEATR4, HEATR5A, HEATR5B, HEATR6, HEBP1, HEBP2, HECA, HECTD1, HECTD2, HECTD3, HECTD4, HECW1, HECW2, HEG1, HELB, HELLS, HELQ, HELZ, HELZ2, HEMGN, HEMK1, HEMK2, HENMT1,
HEPACAM2, HEPN1, HERC1, HERC3, HERC4, HERC5, HERC6, HERPUD1, HERPUD2, HES1, HES2, HES4, HES5, HES6, HES7, HESX1, HEXA, HEXB, HEXD, HEXIM1, HEXIM2, HEY1, HEY2, HFE, HGD,
HGH1, HGSNAT, HHAT, HHATL, HHEX, HHIP, HHLA1, HHLA2, HIBADH, HIBCH, HIC1, HIC2, HID1, HIF1A, HIF1AN, HIGD1A, HIGD1B, HIGD2A, HIGD2B, HIKESHI, HILPDA, HINFP, HINT1, HINT2, HINT3,
HIP1, HIP1R, HIPK1, HIPK2, HIPK3, HIRA, HIRIP3, HIVEP1, HIVEP2, HIVEP3, HJURP, HJV, HK1, HK2, HK3, HKDC1, HLA-A, HLA-B, HLA-C, HLA-DMA, HLA-DMB, HLA-DPA1, HLA-F, HLCS, HLF,
HLTF, HM13, HMBOX1, HMBS, HMCES, HMCN1, HMG20A, HMG20B, HMGA1, HMGA2, HMGB1, HMGB2, HMGB3, HMGCL, HMGCLL1, HMGCR, HMGCS1, HMGN1, HMGN2, HMGN3, HMGN4, HMGN5, HMGXB3, HMGXB4, HMMR,
HMOX1, HMOX2, HMSD, HMX1, HMX2, HMX3, HNF1A, HNF1B, HNF4A, HNF4G, HNMT, HNRNPA0, HNRNPA1, HNRNPA2B1, HNRNPA3, HNRNPAB, HNRNPC, HNRNPD, HNRNPDL, HNRNPF, HNRNPH1, HNRNPH2, HNRNPH3, HNRNPK, HNRNPL,
HNRNPLL, HNRNPM, HNRNPR, HNRNPU, HNRNPUL1, HNRNPUL2, HNRNPUL2-BSCL2, HOATZ, HOGA1, HOMER1, HOMER2, HOMER3, HOMEZ, HOOK2, HOOK3, HOPX, HORMAD2, HOXA1, HOXA13, HOXA4, HOXA5, HOXA6, HOXA7, HOXB1, HOXB2,
HOXB3, HOXB5, HOXB6, HOXB7, HOXB9, HOXC10, HOXC11, HOXC12, HOXC13, HOXC5, HOXC6, HOXC9, HOXD1, HOXD12, HOXD8, HP1BP3, HPCAL1, HPCAL4, HPD, HPDL, HPF1, HPGD, HPN, HPRT1, HPS1,
HPS3, HPS4, HPS5, HPS6, HPSE, HPX, HR, HRAS, HRCT1, HRH1, HRH4, HRK, HROB, HS1BP3, HS2ST1, HS3ST1, HS3ST3A1, HS6ST1, HS6ST2, HS6ST3, HSBP1, HSBP1L1, HSCB, HSD11B1, HSD11B1L,
HSD17B1, HSD17B10, HSD17B11, HSD17B12, HSD17B14, HSD17B2, HSD17B3, HSD17B4, HSD17B6, HSD17B7, HSD17B8, HSD3B1, HSD3B7, HSDL1, HSDL2, HSF1, HSF2, HSF2BP, HSF4, HSFX3, HSFX4, HSH2D, HSP90AA1, HSP90AB1, HSP90B1,
HSPA12A, HSPA13, HSPA14, HSPA1A, HSPA1B, HSPA1L, HSPA2, HSPA4, HSPA4L, HSPA5, HSPA6, HSPA8, HSPA9, HSPB1, HSPB2, HSPB2-C11orf52, HSPB3, HSPB6, HSPB8, HSPB9, HSPBAP1, HSPBP1, HSPD1, HSPE1, HSPE1-MOB4,
HSPG2, HSPH1, HTATIP2, HTATSF1, HTD2, HTN1, HTN3, HTR1A, HTR1D, HTR2B, HTR3A, HTR3B, HTR3D, HTR3E, HTR4, HTR5A, HTR7, HTRA1, HTRA2, HTRA4, HTT, HUNK, HUS1, HUS1B, HUWE1,
HVCN1, HYAL2, HYAL3, HYAL4, HYCC1, HYCC2, HYDIN, HYOU1, HYPK, IAH1, IAPP, IARS1, IARS2, IBA57, IBTK, ICA1, ICA1L, ICAM1, ICAM2, ICAM3, ICAM4, ICAM5, ICE1, ICE2, ICMT,
ICOS, ID1, ID2, ID3, ID4, IDE, IDH1, IDH2, IDH3A, IDH3B, IDH3G, IDI1, IDI2, IDNK, IDO1, IDS, IDUA, IER2, IER3, IER3IP1, IER5, IER5L, IFFO1, IFFO2, IFI16,
IFI27, IFI27L1, IFI30, IFI35, IFI44, IFI44L, IFI6, IFIH1, IFIT1, IFIT2, IFIT3, IFIT5, IFITM1, IFITM10, IFNAR1, IFNG, IFNGR1, IFNGR2, IFNK, IFNL1, IFRD1, IFRD2, IFT122, IFT140, IFT172,
IFT20, IFT22, IFT25, IFT27, IFT38, IFT43, IFT46, IFT52, IFT54, IFT56, IFT57, IFT70B, IFT74, IFT80, IFT81, IFT88, IFTAP, IGBP1, IGDCC3, IGDCC4, IGF1, IGF1R, IGF2, IGF2BP1, IGF2BP2,
IGF2BP3, IGF2R, IGFBP2, IGFBP3, IGFBP4, IGFBP5, IGFBP6, IGFBP7, IGFL1, IGFL2, IGFL4, IGFLR1, IGFN1, IGHA1, IGHE, IGHMBP2, IGHV1-24, IGHV1-3, IGHV3-13, IGHV3-64, IGHV3-7, IGHV4-28, IGHV4-34, IGHV6-1, IGHV7-81,
IGKV6D-41, IGLJ2, IGLJ5, IGLL1, IGLV1-36, IGLV1-47, IGLV1-51, IGLV2-33, IGLV2-8, IGLV3-19, IGLV3-22, IGLV3-9, IGLV4-3, IGLV6-57, IGSF1, IGSF22, IGSF3, IGSF5, IGSF8, IGSF9, IGSF9B, IK, IKBIP, IKBKB, IKBKE,
IKBKG, IKZF1, IKZF2, IKZF3, IKZF4, IKZF5, IL10, IL10RB, IL11, IL11RA, IL12A, IL12RB1, IL12RB2, IL13, IL13RA1, IL15, IL16, IL17B, IL17D, IL17RA, IL17RB, IL17RD, IL17RE, IL18, IL18R1,
IL18RAP, IL19, IL1R1, IL1R2, IL1RAP, IL1RAPL1, IL1RN, IL2, IL20, IL21, IL21R, IL22, IL23A, IL23R, IL24, IL26, IL27RA, IL2RA, IL2RB, IL2RG, IL3, IL31RA, IL32, IL33R, IL34,
IL36A, IL36R, IL36RN, IL37, IL3RA, IL4, IL40, IL4I1, IL4R, IL5, IL5RA, IL6, IL6R, IL6ST, IL7, IL7R, IL9, IL9R, ILDR1, ILDR2, ILF2, ILF3, ILK, ILRUN, IMMP1L,
IMMP2L, IMMT, IMP3, IMP4, IMPA1, IMPA2, IMPDH1, IMPDH2, IMPG1, IMPG2, INA, INAFM1, INAFM2, INAVA, INCA1, INCENP, INF2, ING1, ING2, ING3, ING4, ING5, INHA, INHBA, INHBB,
INHBE, INIP, INKA1, INKA2, INO80, INO80B, INO80B-WBP1, INO80C, INO80D, INO80E, INPP1, INPP4A, INPP4B, INPP5A, INPP5B, INPP5D, INPP5E, INPP5F, INPP5K, INPPL1, INSIG1, INSIG2, INSL4, INSL6, INSM1,
INSM2, INSR, INSRR, INSYN1, INSYN2A, INSYN2B, INTS1, INTS10, INTS11, INTS12, INTS13, INTS14, INTS15, INTS2, INTS3, INTS4, INTS5, INTS6, INTS6L, INTS7, INTS8, INTS9, INTU, INVS, IP6K2,
IPCEF1, IPMK, IPO11, IPO13, IPO4, IPO5, IPO7, IPO8, IPO9, IPPK, IQANK1, IQCB1, IQCC, IQCE, IQCF2, IQCF5, IQCH, IQCK, IQCN, IQGAP1, IQGAP2, IQGAP3, IQSEC1, IQSEC2, IQUB,
IRAG2, IRAK1BP1, IRAK2, IRAK4, IREB2, IRF1, IRF2, IRF2BP1, IRF2BP2, IRF2BPL, IRF3, IRF4, IRF6, IRF7, IRF8, IRF9, IRGC, IRGQ, IRS1, IRS2, IRX2, IRX2-DT, IRX3, IRX4, IRX5,
IRX6, ISCA1, ISCA2, ISCU, ISG15, ISG20, ISG20L2, ISL1, ISL2, ISLR2, ISM1, ISOC1, ISOC2, IST1, ISY1, ISYNA1, ITCH, ITFG1, ITFG2, ITGA1, ITGA10, ITGA11, ITGA2, ITGA2B, ITGA3,
ITGA4, ITGA5, ITGA6, ITGA7, ITGA8, ITGA9, ITGAE, ITGAL, ITGAM, ITGAV, ITGAX, ITGB1, ITGB1BP1, ITGB1BP2, ITGB2, ITGB3, ITGB3BP, ITGB5, ITGB6, ITGB7, ITGB8, ITGBL1, ITIH4, ITK, ITLN2
